Phenotype: hyperpnea
Species: Mus musculus
Database: Mouse Genome Informatics, Mammalian Phenotype annotations of single-gene genotypes
Description: breathing that is deeper and more rapid than normal
Identifier: MP:0010946
Synonyms: hyperpnoea
Parent terms: is a abnormal breathing pattern

Genes whose perturbation gives this phenotype (1):
- Sirt1 (sirtuin 1): Sirt1<tm1Mcby>/Sirt1<tm1Mcby> PMID:28273169; Sirt1<tm2.1Mcby>/Sirt1<tm2.1Mcby> PMID:28273169
